Organism: Homo sapiens
Source: ChEA3 tissue library, circulatory
Content: genes co-expressed with the factor in samples of this tissue

Co-expressed genes (300):
FAM171A2 TMEM94 ANO8 ZNF775 TUBGCP6 OPRL1 NISCH CLEC4GP1 CPSF1 CDH24 RHPN1 ENGASE GPR162 ZNF76 FCSK MINK1 TEPSIN ABHD17A PGS1 ACSF2 TRMT2A FAAP100 ARRDC1 PPP1R37 MST1
RNF208 TCF15 HEXD EXD3 NME3 SGSM3 ZNF219 PLXNB3 GNB3 SAXO4 WDR24 PACS2 MICALL2 NEURL4 DLG4 FOXO6 AC129492.1 BTBD2 CROCC ZNF524 FAM167B CAPN10 PNPLA6 CMTM1 ZNF771
SLC33A2 SH2B1 RECQL5 ZBTB17 SHC2 GNRHR2P1 MMP25 MAN2C1 SLC12A9 CHAD KANK3 SAMD10 ZFTRAF1 SGSH SELENOO PWWP2B SCRN2 PCSK4 HSPA12B ZNF687 TYK2 TACSTD2 HDAC10 PLCD3 TMEM121
BRF1 FAM3D EME2 DUSP8P5 ACAP3 RAB11FIP3 ABCA7 MAPK12 PRKAR1B LTB4R2 CCDC106 NPEPL1 CLCN7 HSD17B14 ACBD4 VILL CASKIN2 ZNF358 SLC26A11 CACFD1 CTXN1 CCDC188 NINL CLDN15 PHOSPHO1
PTOV1 SPPL2B KAT2A DNAJC4 ZDHHC1 SLC9A5 DNASE1L2 TTC36 HSD11B1L SAMD14 CERS1 RP13-128O4.3 URAHP RP11-887P2.3 ANKRD13B HSD17B1P1 AMDHD2 GGA3 TMEM25 HOXB8 JUP LRP5 RP11-302M6.4 TSPEAR RP11-34P13.15
MZF1 OSBPL7 CDK5RAP3 MROH1 AC018755.16 PLXND1 CTD-2135J3.4 FIGNL2 SLC4A11 NHSL3 HES7 PLEKHG4 BBC3 BORCS6 ALOX12 JMJD7 EFNA4 GPAA1P1 DGKZ SPATA20 STX16-NPEPL1 RP11-599B13.6 MXD4 TCIRG1 RP11-290H9.2
F8A2 KLC4 AP1G2 RGS11 TMX2-CTNND1 SIPA1 TBC1D3D LZTR1 IMPDH1P10 TRIM74 PLEKHG5 SSBP4 ZNF444 NYAP1 FDXR SCNN1D CCDC159 RP11-565P22.6 CLSTN3 ZBTB12 ELMO3 DYRK1B CACNB3 ZNF74 KRT19
HSD17B8 IL17RC TMUB2 LMNTD2 TCEA2 KIFC2 LMTK3 RP11-100G15.7 SLC25A29 ANAPC2 SLC45A1 ABHD8 ABCG4 ZNF575 MGAT5B DTX2P1 LOC440461 FBF1 RP11-274B21.3 OGFOD2 MPND CBARP TMEM79 MAP3K12 RALGDS
GRN RFNG B3GALT4 TM7SF2 EPOR C17orf67 RP4-800G7.2 D2HGDH RGS19 WBP1 TBC1D3 P4HTM ANKRD23 ALG12 AKAP8L TNK2 FHOD1 ZDHHC8 SULF2 ADAMTS13 NPDC1 TPGS1 TSPAN9 THRA TRIM46
ZNF692 POLL GAA FZR1 TMEM259 IDUA TSNAXIP1 DUX4L50 VPS9D1 TBC1D3B PAOX SNRNP70 ZNF446 RP11-235E17.2 SH3GL1P3 WDR13 MTMR9LP SPSB3 AK1 GALK1 CSNK1G2 HSD17B1 IQSEC3P1 ZBTB48 ARVCF
PLD2 B3GNT8 RP11-34P13.16 PLPPR3 PIGQ ZBTB45 GPT TECPR1 VPS37D HID1 CUL9 SLC16A11 RP11-178C3.8 C14orf93 CHADL GIGYF1 TMEM240 XRCC1 CCDC154 MATCAP1 HOXA6 KIF28P SH3GLB2 TAFAZZIN VMAC
LRRC75B MEGF8 AGAP3 OXLD1 EFNA3 ZSWIM8 THEM6 PLD3 NLGN2 ZNF428 MCRIP1 EHMT2 MAPK8IP3 PRRG2 CTA-963H5.5 APLN ZNF517 TSC2 ADAMTS7 FBXL19 SPACDR C16orf86 ZFHX2 WDTC1 UCN

Transcription factor: SGSM2 (small G protein signaling modulator 2)
